ERGIC3
Homo sapiens, Enrichr library BioPlex 2017

Set type: proteins that physically interact with the named protein or belong to its complex
Resource: http://bioplex.hms.harvard.edu/

Genes (41):
- ADGRG5 (adhesion G protein-coupled receptor G5)
- ANKRD13A (ankyrin repeat domain 13A)
- ANKRD13D (ankyrin repeat domain 13D)
- BDH1 (3-hydroxybutyrate dehydrogenase 1)
- CHPT1 (choline phosphotransferase 1)
- CHRND (cholinergic receptor nicotinic delta subunit)
- CLPTM1 (CLPTM1 regulator of GABA type A receptor forward trafficking)
- COPG1 (coat protein complex I subunit gamma 1)
- COX16 (cytochrome c oxidase assembly factor COX16)
- DOLK (dolichol kinase)
- ERGIC2 (ERGIC and golgi 2)
- EXT1 (exostosin glycosyltransferase 1)
- GET1 (guided entry of tail-anchored proteins factor 1)
- LMBRD2 (LMBR1 domain containing 2)
- MFAP3 (microfibril associated protein 3)
- NDC1 (NDC1 transmembrane nucleoporin)
- NR2F2 (nuclear receptor subfamily 2 group F member 2)
- PARL (presenilin associated rhomboid like)
- PXMP2 (peroxisomal membrane protein 2)
- SFXN5 (sideroflexin 5)
- SGPP1 (sphingosine-1-phosphate phosphatase 1)
- SLC16A13 (solute carrier family 16 member 13)
- SLC22A6 (solute carrier family 22 member 6)
- SLC25A46 (solute carrier family 25 member 46)
- SLC25A6 (solute carrier family 25 member 6)
- SLC26A2 (solute carrier family 26 member 2)
- SLC30A9 (solute carrier family 30 member 9)
- SLC39A8 (solute carrier family 39 member 8)
- SPPL2B (signal peptide peptidase like 2B)
- SSR1 (signal sequence receptor subunit 1)
- STARD3 (StAR related lipid transfer domain containing 3)
- STOM (stomatin)
- TIMM29 (translocase of inner mitochondrial membrane 29)
- TMEM184B (transmembrane protein 184B)
- TMEM192 (transmembrane protein 192)
- TMEM223 (transmembrane protein 223)
- TMEM87A (transmembrane protein 87A)
- TRAPPC5 (trafficking protein particle complex subunit 5)
- VAC14 (VAC14 component of PIKFYVE complex)
- YIPF3 (Yip1 domain family member 3)
- ZFPL1 (zinc finger protein like 1)
